phenylbutazone
Homo sapiens, DSigDB

Evidence: approved drug, PubChem bioassay activity

Targets (15):
- FPR1 (formyl peptide receptor 1): IC50_MICROM 5.3 uM
- CYP2C9 (cytochrome P450 family 2 subfamily C member 9)
- ESR1 (estrogen receptor 1)
- PTGS1 (prostaglandin-endoperoxide synthase 1)
- ITGA4 (integrin subunit alpha 4)
- NR1I2 (nuclear receptor subfamily 1 group I member 2): Potency 7.9433 uM; Potency 44.6684 uM
- TP53 (tumor protein p53)
- CYP3A4 (cytochrome P450 family 3 subfamily A member 4)
- ESR2 (estrogen receptor 2)
- ALB (albumin)
- CYP1A2 (cytochrome P450 family 1 subfamily A member 2)
- CYP2C19 (cytochrome P450 family 2 subfamily C member 19)
- CYP2D6 (cytochrome P450 family 2 subfamily D member 6 (gene/pseudogene))
- MCL1 (MCL1 apoptosis regulator, BCL2 family member)
- PTGS2 (prostaglandin-endoperoxide synthase 2)
